Organism: Saccharomyces cerevisiae S288C
Source: Alliance of Genome Resources disease annotations
Evidence codes: IEA electronic annotation

Associated genes (1):
- STE6 (ATP-binding cassette a-factor transporter STE6): implicated via orthology, IEA based on ABCB1 (Hsa)

Disease: cryoglobulinemia
A hypersensitivity reaction type IV disease that involves large amounts of cryoglobulins in the blood which become thick or gel-like in cold temperatures.
Identifier: DOID:2917
Synonyms: cryoglobulinemias; cryoimmunoglobulinaemia
Parent terms: is a hypersensitivity reaction type IV disease; is a vascular hemostatic disease; is a Paraproteinemias
